negative regulation of fat cell differentiation
Canis lupus familiaris, Gene Ontology annotations

Any process that stops, prevents, or reduces the frequency, rate or extent of adipocyte differentiation.

Identifier: GO:0045599
Synonyms: down regulation of fat cell differentiation; down-regulation of fat cell differentiation; downregulation of fat cell differentiation; negative regulation of adipocyte cell differentiation; negative regulation of adipocyte differentiation
Parent terms: is a negative regulation of cell differentiation; is a regulation of fat cell differentiation
Regulates: negatively regulates fat cell differentiation
Child terms with annotated genes: negative regulation of beige fat cell differentiation (1); negative regulation of brown fat cell differentiation (3)
Aspect: biological process
Evidence codes: IBA biological aspect of ancestor; IEA electronic annotation; ISS sequence or structural similarity

Genes annotated directly (3):
- ENPP1 (ectonucleotide pyrophosphatase/phosphodiesterase 1): involved in, IBA; IEA
- TGFB1 (transforming growth factor beta 1): involved in, IEA; ISS
- WWTR1 (WW domain containing transcription regulator 1): involved in, IBA; IEA

Genes annotated directly: involved in, IEA (14):
CCDC85B, CCN4, E2F1, FERMT2, GPER1, GPS2, LRP3, MIR448, PTGR3, TRIB2, TRIB3, WNT5A, YAP1, ZFPM2

Further genes annotated to more specific terms (4):
APPBP2, FLCN, TRPV4, SLC7A10
